Organism: Homo sapiens
Source: Enrichr library Orphanet Augmented 2021
Set type: genes associated with a disease
Resource: http://www.orphadata.org/

Genes (101):
ABHD14B, ACAA1, ACADS, ACSS2, ACY1, AKR1A1, ANG, ANXA4, ASL, ATP6V0E1, BKGD, BLOC1S1, BLVRB, BTD, CHMP2A, CIB1, COX14, CPT2, CRYL1, CYB5A, CYB5R1, CYSTM1, DCAF11, DECR1, DHRS1,
DHRS4, DHRS4L2, DHRS7, DHRS7B, ECH1, EMC3, ETHE1, FAH, FBXO6, FIS1, FMO4, FUCA1, GALM, GMPPA, GNPTG, GPR108, GSTK1, GSTO1, HADHB, HMGCL, HS1BP3, IFI35, IL10RB, LAMTOR2, MGST2,
MPC2, MSRB1, MTFR1L, MYL12A, NDUFA2, NECAP2, NIT1, NMRK1, NPC2, NR1H3, NUDT22, ORAI3, PAFAH2, PCK2, PCTP, PHYH, PIGV, PNKD, POLD4, PPCS, PSME1, RNASE4, RNF181, SCAMP2, SCP2,
SDHD, SERF2, SIL1, SLC25A20, SLC67A1, SQOR, SUCLG1, SURF1, TAPBPL, TCTA, TEX264, TMBIM1, TMBIM4, TMEM120A, TMEM179B, TMEM219, TMEM35B, TMEM59, TST, TTC38, UBAC2, VAMP5, VRK3, WASHC3, YIPF3,
ZNHIT1

Set: 3-hydroxy-3-methylglutaric aciduria ORPHA:20
